PMC7566571-supp 075176.120 Supplemental Tables.xlsx-Supplemental Table S9-Predicted And Down In MSC Chond
Homo sapiens, Enrichr library Rummagene signatures

Study: PMC7566571
Set type: gene sets mined from supplementary tables of open-access papers
Resource: https://rummagene.com/

Labelled down (13):
CDH11, EGR2, STRADB, DPYSL2, FBN2, MTSS1, RGMB, SPRY1, GLIPR1, MYH9, KLF6, KAT2B, CAMK2N1
